Organism: Homo sapiens
Source: Enrichr library Rummagene signatures
Set type: gene sets mined from supplementary tables of open-access papers
Resource: https://rummagene.com/

Labelled up (132):
WWTR1, FKBP15, ATP6V1D, PHPT1, ACAT2, MAPRE2, GPR150, MAD2L2, CD59, WDR43, HES2, CDKN1A, SPP1, MAP4K4, ATG4A, ITGB1BP1, GCHFR, EPS8L2, TRPV2, EDF1, DRAXIN, PHF23, BAG3, ARL4D, NUP210,
FEM1B, APOBR, ACAA2, PPP2R1A, S100A11, MT-ND5, TNFRSF10A, CPEB2, RHOC, SLC66A1, ATP6V1H, SUCNR1, PLS1, DUSP14, GDF15, TMA7, CHKA, MDH1, RRP36, POLE4, SLC11A2, NMB, LGALS3, DEXI, GALNT6,
MSRB1, SDC1, CYSTM1, SLC25A3, TRAPPC2L, VPS26A, HSD17B12, SPATA18, SLC25A23, RAI14, ZNF385A, SLC22A1, TLCD2, ACP5, H2BC5, NRBP1, ST3GAL6, RB1CC1, TNFRSF10B, TNFRSF10C, ALPK3, CORO1C, MFAP1, CPD, SPTBN1,
CSTB, FDX1, PRDX5, MDM2, DPP4, NCKAP1, ATP6V0D2, TM4SF19, CLN3, HPGDS, MPC1, GM2A, NDUFS3, ENO2, HPGD, PIK3CG, SYTL1, HDAC9, CBLB, FNIP2, TUBB6, LAMTOR5, TP53BP2, OTUB2, TFRC,
AP3D1, H2AC4, LSR, THEM4, CD276, SLC38A1, MTMR1, EBP, PSMA7, HTRA4, NDUFB3, MOSPD1, POLR2L, CD109, MYO1C, CTTN, DGKZ, PKD2L1, LRP10, H2AC8, MT-CO2, OST4, KCP, TNFRSF10D, BCAT1,
TMA7B, FAM81A, IARS1, MICAL3, RHOBTB2, GHITM, ATP2B4

Gene set: PMC9986822-EMBR-24-e56310-s014.xlsx-UP In LGCs Osteoclast only-Dataset EV5 Transcripts That Are Up-Regulated In LGCs And Osteoclasts Only
Study: PMC9986822
